germ cell ionizing radiation response variant WBPhenotype:0000712
Caenorhabditis elegans, WormEnrichr library Phenotypes WormBase 2018

Set type: genes associated with a phenotype

Genes (25):
tyr-2, Y111B2A.12, ing-3, spo-11, exos-3, drh-3, atl-1, tyr-3, lig-4, C25A1.16, sex-1, cep-1, ina-1, sup-37, fath-1, ccnk-1, rad-51, eel-1, nobh-1, rpa-1, pcyt-1, rme-2, nola-3, hrg-13, atm-1
